Organism: Homo sapiens
Source: DSigDB
Evidence: ChEMBL activity

Targets (3):
- CYP3A4 (cytochrome P450 family 3 subfamily A member 4): Potency 7943.3 nM
- HSD17B10 (hydroxysteroid 17-beta dehydrogenase 10): Potency 15848.9 nM
- KAT2A (lysine acetyltransferase 2A): Potency 35481.3 nM

Compound: 3',4'-Dimethoxyflavone
